Organism: Rattus norvegicus
Source: Gene Ontology annotations
Aspect: biological process
Evidence codes: IBA biological aspect of ancestor; IDA direct assay; IEA electronic annotation; IMP mutant phenotype; ISO sequence orthology; ISS sequence or structural similarity; TAS traceable author statement

Genes annotated directly (17):
- Btc (betacellulin): involved in, IDA PMID:11004502
- Cd28 (Cd28 molecule): involved in, ISS; ISO
- Dmrt1 (doublesex and mab-3 related transcription factor 1): involved in, IEA; ISO
- Drd2 (dopamine receptor D2): involved in, TAS PMID:8302280
- Drd3 (dopamine receptor D3): involved in, IMP PMID:8302280
- Edn1 (endothelin 1): involved in, IEA; ISO
- Epgn (epithelial mitogen): involved in, ISS; IEA; ISO
- Ereg (epiregulin): involved in, IDA PMID:9990076; ISS; IBA; IEA; 1 more
- Igf2 (insulin-like growth factor 2): involved in, IBA; ISO
- Insr (insulin receptor): acts upstream of or within, ISO | involved in, ISO
- Lrp5 (LDL receptor related protein 5): involved in, IEA; ISO
- Met (MET proto-oncogene, receptor tyrosine kinase): involved in, IMP PMID:17427161
- Pdgfb (platelet derived growth factor subunit B): involved in, ISS; ISO
- Pdgfrb (platelet derived growth factor receptor beta): involved in, ISS; ISO
- Pebp1 (phosphatidylethanolamine binding protein 1): involved in, IMP PMID:16916643
- Tgfa (transforming growth factor alpha): involved in, IBA
- Tnf (tumor necrosis factor): involved in, IMP PMID:12713870

Genes annotated directly: acts upstream of or within, ISO (6):
Nusap1, Hoxa13, Sphk1, Smpd3, Fgf8, Igf1r

Genes annotated directly: involved in, ISO (9):
- Phip (PHIP subunit of CUL4-Ring ligase complex)
- Ins2 (insulin 2)
- Sh2b1 (SH2B adaptor protein 1)
- Il1a (interleukin 1 alpha)
- Edn3 (endothelin 3)
- Igf1 (insulin-like growth factor 1)
- Il1b (interleukin 1 beta)
- Egf (epidermal growth factor)
- Nup62 (nucleoporin 62)

Further genes annotated to more specific terms (16):
Anapc11, Anapc5, Anapc7, Cdc20, Cenpe, Cul3, Mad1l1, Mad2l1bp, Npb, Nsmce2, Plk1, Prap1, Rb1, Ska1, Ska3, Ube2c

GO term: positive regulation of mitotic nuclear division
Any process that activates or increases the frequency, rate or extent of mitosis.
Identifier: GO:0045840
Synonyms: positive regulation of mitosis; up regulation of mitosis; up-regulation of mitosis; upregulation of mitosis
Parent terms: is a regulation of mitotic nuclear division; is a positive regulation of nuclear division; is a positive regulation of cell cycle process
Regulates: positively regulates mitotic nuclear division
Child terms with annotated genes: positive regulation of mitotic metaphase/anaphase transition (16)
